Relations of Homo sapiens IL7R in curated interaction databases, through Pathway Commons

IL7R interacts with AGTRAP (IntAct/BioGRID) [PMID 32296183]; ALYREF (BioGRID) [PMID 23151878]; AMPD2 (BioGRID) [PMID 33961781]; APOL3 (IntAct/BioGRID) [PMID 32296183]; ATF1 (BioGRID) [PMID 23151878]; ATP6V0C (IntAct) [PMID 32296183]; BRI3 (IntAct) [PMID 30983867]; CBL (BioGRID) [PMID 20404156]; CCDC51 (BioGRID) [PMID 33961781]; CD302 (IntAct) [PMID 32296183]; CIRBP (BioGRID) [PMID 23151878]; CISH (BioGRID) [PMID 27423467, 27596538]; CPSF1 (BioGRID) [PMID 23151878]; CRLF2 (HPRD) [PMID 11418668]; DDX21 (BioGRID) [PMID 23151878]; DDX39B (BioGRID) [PMID 23151878]; DDX3X (BioGRID) [PMID 23151878]; DDX5 (BioGRID) [PMID 23151878]; DHX36 (BioGRID) [PMID 23151878]; DHX9 (BioGRID) [PMID 23151878]; EIF2AK2 (BioGRID) [PMID 23151878]; ELAVL1 (BioGRID) [PMID 23151878]; EMG1 (BioGRID) [PMID 23151878]; EPHA7 (BioGRID) [PMID 33961781]; EXOC3 (BioGRID) [PMID 33961781].
IL7R interacts with FAM171A2 (BioGRID) [PMID 33961781]; FAM3C (IntAct) [PMID 32296183]; FAU (BioGRID) [PMID 23151878]; FGF2 (BioGRID) [PMID 33961781]; FUS (BioGRID) [PMID 23151878]; FYN (BIND/BioGRID/HPRD) [PMID 1465444, 7515933]; G3BP1 (BioGRID) [PMID 23151878]; GMEB1 (BioGRID) [PMID 33961781]; GMEB2 (BioGRID) [PMID 33961781]; GTF3C1 (BioGRID) [PMID 33961781]; GTF3C3 (BioGRID) [PMID 33961781]; H1-10 (BioGRID) [PMID 23151878]; H1-2 (BioGRID) [PMID 23151878]; H1-4 (BioGRID) [PMID 23151878]; H2AC11 (BioGRID) [PMID 33961781]; H2AC13 (BioGRID) [PMID 33961781]; H2AC15 (BioGRID) [PMID 33961781]; H2AC16 (BioGRID) [PMID 33961781]; H2AC17 (BioGRID) [PMID 33961781]; H2BC21 (BioGRID) [PMID 23151878]; HADHA (BioGRID) [PMID 33961781]; HADHB (BioGRID) [PMID 33961781]; HNRNPA0 (BioGRID) [PMID 23151878]; HNRNPA3 (BioGRID) [PMID 23151878]; HNRNPAB (BioGRID) [PMID 23151878].
IL7R interacts with HNRNPC (BioGRID) [PMID 23151878]; HNRNPD (BioGRID) [PMID 23151878]; HNRNPDL (BioGRID) [PMID 23151878]; HNRNPH3 (BioGRID) [PMID 23151878]; HNRNPL (BioGRID) [PMID 23151878]; HNRNPR (BioGRID) [PMID 23151878]; HNRNPU (BioGRID) [PMID 23151878]; HNRNPUL1 (BioGRID) [PMID 23151878]; HNRNPUL2 (BioGRID) [PMID 23151878]; IL2RG (IntAct/HPRD) [PMID 8128231, 8266077, 23726671]; IL7 (BIND/IntAct/DIP/HPRD) [PMID 1558969, 2317865, 8266077, 8409434, 11858939, 17909291 and 1 more]; ILF2 (BioGRID) [PMID 23151878]; ILF3 (BioGRID) [PMID 23151878]; JAK1 (HPRD) [PMID 8647212, 10702271, 20167604, 20974963]; JAK3 (BioGRID/HPRD) [PMID 7481769, 15996891, 17554063]; KIT (BioGRID) [PMID 17554063]; LAMA3 (BioGRID) [PMID 33961781]; LYN (HPRD) [PMID 7515933]; MALL (IntAct/BioGRID) [PMID 32296183]; MAP4 (BioGRID) [PMID 23151878]; MFSD8 (BioGRID) [PMID 33961781]; MS4A1 (IntAct/BioGRID) [PMID 32296183]; MTNAP1 (BioGRID) [PMID 33961781]; NCL (BioGRID) [PMID 23151878]; NONO (BioGRID) [PMID 23151878].
IL7R interacts with NPM1 (IntAct/BioGRID) [PMID 30021884]; PABPC1 (BioGRID) [PMID 23151878]; PABPC4 (BioGRID) [PMID 23151878]; PABPN1 (BioGRID) [PMID 23151878]; PIK3R1 (BioGRID/HPRD) [PMID 7522165, 9233603]; POMGNT1 (BioGRID) [PMID 33961781]; PRDM10 (BioGRID) [PMID 33961781]; PRKCI (BioGRID) [PMID 33961781]; PTBP1 (BioGRID) [PMID 23151878]; PTK2B (BioGRID/HPRD) [PMID 10702271]; PTMA (BioGRID) [PMID 23151878]; PURA (BioGRID) [PMID 23151878]; PURB (BioGRID) [PMID 23151878]; QKI (BioGRID) [PMID 23151878]; RACK1 (BioGRID) [PMID 23151878]; RAD21 (BioGRID) [PMID 22145905]; RARA (BioGRID) [PMID 30021884]; RBM3 (BioGRID) [PMID 23151878]; RBMX (BioGRID) [PMID 23151878]; RPL15 (BioGRID) [PMID 23151878]; RPL18 (BioGRID) [PMID 23151878]; RPL22 (BioGRID) [PMID 23151878]; RPL29 (BioGRID) [PMID 23151878]; RPL30 (BioGRID) [PMID 23151878]; RPL31 (BioGRID) [PMID 23151878].
IL7R interacts with RPL6 (BioGRID) [PMID 23151878]; RPL7 (BioGRID) [PMID 23151878]; RPL8 (BioGRID) [PMID 23151878]; RPS20 (BioGRID) [PMID 23151878]; RPS3 (BioGRID) [PMID 23151878]; RPSA (BioGRID) [PMID 23151878]; RRAGA (BioGRID) [PMID 23151878]; RSL1D1 (BioGRID) [PMID 23151878]; SAFB (BioGRID) [PMID 23151878]; SDC4 (IntAct/BioGRID) [PMID 32296183]; SF1 (BioGRID) [PMID 23151878]; SF3A1 (BioGRID) [PMID 23151878]; SF3B1 (BioGRID) [PMID 23151878]; SNRNP70 (BioGRID) [PMID 23151878]; SNRPA (BioGRID) [PMID 23151878]; SNRPB (BioGRID) [PMID 23151878]; SNRPD1 (BioGRID) [PMID 23151878]; SNRPD2 (BioGRID) [PMID 23151878]; SNRPD3 (BioGRID) [PMID 23151878]; SNRPE (BioGRID) [PMID 23151878]; SNRPF (BioGRID) [PMID 23151878]; SNRPG (BioGRID) [PMID 23151878]; SOCS1 (BioGRID) [PMID 27423467]; SOCS2 (BioGRID) [PMID 27423467]; SQSTM1 (BioGRID) [PMID 33961781].
IL7R interacts with SRP14 (BioGRID) [PMID 23151878]; SRP9 (BioGRID) [PMID 23151878]; SRSF3 (BioGRID) [PMID 23151878]; SRSF9 (BioGRID) [PMID 23151878]; SSB (BioGRID) [PMID 23151878]; STAT3 (HPRD) [PMID 7719938]; STAT5A (HPRD) [PMID 7719938, 20974963]; STAT5B (HPRD) [PMID 7719938, 15067053, 20974963]; SYNCRIP (BioGRID) [PMID 23151878]; TMEM120B (IntAct/BioGRID) [PMID 32296183]; TMEM192 (BioGRID) [PMID 33961781]; TMEM60 (IntAct) [PMID 32296183]; TOE1 (BioGRID) [PMID 23151878]; TOP1 (BioGRID) [PMID 23151878]; TRIM63 (IntAct) [PMID 31391242]; TSLP (HPRD) [PMID 10881176, 10974032, 11418668]; U2AF1 (BioGRID) [PMID 23151878]; U2AF2 (BioGRID) [PMID 23151878]; VAMP5 (IntAct) [PMID 32296183]; VANGL1 (BioGRID) [PMID 33961781]; VANGL2 (BioGRID) [PMID 33961781]; YBX1 (BioGRID) [PMID 23151878]; YBX3 (BioGRID) [PMID 23151878]; YWHAE (BioGRID) [PMID 23151878]; YWHAG (BioGRID) [PMID 23151878].
IL7R interacts with ZNF787 (BioGRID) [PMID 23151878].